Transcription factor: ZNF341 (zinc finger protein 341)
Species: Homo sapiens
Database: ChEA3 tissue library, cervix
Content: genes co-expressed with the factor in samples of this tissue

Co-expressed genes (300):
MCOLN1, LTBR, TICAM1, CCDC166, SPIRE2, GOLGA8F, ARID3B, NDUFC2-KCTD14, GRAMD1A, PLIN4, CALY, HTR1D, OTX1, IFITM2, BARX1, AC006011.4, FAM78A, HEY2, TUBA8, GAL3ST2, AC009065.1, RP11-80H5.5, SIN3B, ATP5F1D, IQSEC1,
CFD, COX5B, P2RY11, CBFA2T3, RP1-4G17.5, EEF1E1-BLOC1S5, ATN1, ISL2, ORAI1, RP11-235E17.2, KRTAP5-1, ATP6V1F, SYNGR2, MMP15, COMT, CACNG3, ZNF385A, RP11-425L10.1, RP1-179P9.3, EFNA2, CACNB2, HSD3B7, CLDN15, AC112497.1, IMPDH1P10,
RGS19, RHOT1P3, RPS16, GRIN2D, PRICKLE3, DRD4, RTN4RL2, LYPD3, INPP5J, MYPOP, CTD-2410N18.5, CCNO, SERF2, SIGLEC14, PVRIG2P, SELPLG, TUBGCP2, SRIP3, PALM, CHKB-CPT1B, CAMSAP3, RNF126, NHLH1, BID, SETD1A,
NDUFA7, RPLP2P1, MEF2B, ESS2, PAK4, AC009299.5, LDB3, OCEL1, SBK2, ALG3, AMH, NLGN3, SOX18, AC003006.7, MKNK1, CTD-2587H24.4, KLF18, MGST3, FCHO1, MIER2, LSM7, NINJ1, AMHR2, RNF44, AL034550.1,
ATP6V0C, RP13-128O4.3, SC22CB-1E7.1, NKX2-8, UQCR11, RTN4R, LLNLR-304A6.2, TLX3, ZNF579, RP11-618P17.4, USP2, HMG20B, ZNF296, CYSTM1, XTBD1P1, ADGRE2, RP5-1061H20.3, RBMXL2, C6orf136, ABCC11, SP2, ZG16B, RP11-550C4.4, PPAN-P2RY11, SALL4P1,
CEBPA, ASMTL, SUCNR1, COX6B1, RASSF5, DNAJC17, PRR4, CXXC1, NUTF2, GALR3, WBP2, PTPN6, RP1-169K13.3, RPL18AP3, ITGAM, PITX3, RP11-566K11.2, SLC38A7, C15orf61, CTC-554D6.1, MED25, MATK, GDPD3, FBXL8, GDPD5,
ZNF467, AC009133.22, ICOSLG, EBI3, ZNRF2P1, CCDC116, RPS4XP16, MIF, NR1H2, GPR65, SAP25, NKX2-1, P2RY6, ADAMTSL5, CNNM2, NICOL1, KCNN4, LRFN1, RP5-994D16.12, ADM5, AC090602.2, ART4, CROCCP1, DHRSX, RP11-831H9.11,
CH507-9B2.2, NBDY, RP11-174O3.1, MED11, SSTR5, GOLGA8G, CPLX1, TRIM6-TRIM34, UBQLN4P1, LRRC26, PSMB9, DGAT2, WDR83OS, MTND5P16, CTB-162E12.1, RHOV, DOK3, PRTN3, RP11-342M3.2, MNX1, RPL21P44, ZBTB46, RPL18AP15, NDUFB4, COG7,
OR13A1, UCN, RP11-352E6.2, TFEB, RIPOR1, NKD2, MBD6, METTL26, HOXB7, RP11-159J3.1, LEFTY1, RP11-9D8.1, RAB40C, APBB1IP, MKRN4P, IL17REL, ANKRD13B, ZC3H18, AMPD2, RWDD4P2, CCDC12, CCDC169-SOHLH2, PEMT, RP11-475C16.1, COPS9,
RP11-5A19.5, CTU1, ALOX5, SIGLEC7, TRAPPC2L, ZMAT5, MLF2, WNT6, IL17RA, AC005077.14, PELP1, CCDC124, TBC1D17, MTND1P15, SIX5, ITPKA, URGCP-MRPS24, ALKBH6, ADA, HOXC13, IFNAR2, SCARB1, ENTREP3, POMGNT2, SH2D3A,
PPP1R14D, GNG5, ALKBH7, RGS18, TUBB8P5, MCRIP2P1, PFDN1, SELENOO, CTD-3193K9.1, DLX3, FABP6, SCO2, USP42, GGA3, SLC12A5, CMTM1, ASIC3, ELOB, IFI30, CCER2, SRPRA, RBAK-RBAKDN, RNASET2, RP11-45P15.2, FBXL16,
RPS16P9, RPL35, PSMB3, CD14, KCND1, KRT8P33, CRTC2, CTD-3138B18.4, CFL1P5, ADIPOR1, SIGLEC11, CTD-2269E23.2, DNMT3L, LMTK1, FOXO6, PLCB2, MYOM1, POLRMTP1, GOLGA8UP, RPL36, KCNQ4, COQ10A, PRICKLE4, AC005014.5, RP11-435P24.2
